Organism: Xenopus laevis
Source: Gene Ontology annotations
Aspect: biological process
Evidence codes: ISS sequence or structural similarity

Genes annotated directly (1):
- app.L (amyloid beta precursor protein L homeolog): acts upstream of or within, ISS

Further genes annotated to more specific terms (7):
ccnd1.L, cdc25c.S, cdc7.L, cul3.L, cul3.S, nsmce2.L, plk1.S

GO term: positive regulation of mitotic cell cycle
Any process that activates or increases the rate or extent of progression through the mitotic cell cycle.
Identifier: GO:0045931
Synonyms: positive regulation of mitotic cell cycle progression; positive regulation of progression through mitotic cell cycle; up regulation of progression through mitotic cell cycle; up-regulation of progression through mitotic cell cycle; upregulation of progression through mitotic cell cycle
Parent terms: is a regulation of mitotic cell cycle; is a positive regulation of cell cycle
Regulates: positively regulates mitotic cell cycle
Child terms with annotated genes: positive regulation of mitotic cell cycle phase transition (7)
